# ME1 (malic enzyme 1) (part 5 of 5)

Organism: Homo sapiens
Source: GTRD 20.06
Method: at least one ChIP-seq meta-cluster of the factor in the promoter, -1000 to +100 bp from the transcription start site

Bound genes, continued:
NSA2, GBA1LP, PPIAP32, ENSG00000257507, KDM6A, ENSG00000271495, CEPT1, SYNGR2, RPS28, MRPS28, VPS33A, FNBP4, LINC02524, ENSG00000229291, GOSR1, AC092675.1, ENSG00000258569, RPS10P8, ZNF598, FBXL17, ENSG00000233098, PLEKHG5, ENSG00000258251, LOC107986277, TCAM1P,
FLNC, MIR615, MED10, COXFA4, CA14, RPL23A, CHURC1, AP001267.2, ENSG00000227953, SPAAR, AL049775.2, USP47, STAT5B, NCOA7, TSPAN5, ENSG00000242262, CT69, HMCES, ENSG00000278744, ZKSCAN8, URAHP, ENSG00000231079, TNS3, LINC01750, ENSG00000233846,
KIAA0232, SETX, GMDS, AC092567.1, ITGB2, POLR2E, VAMP2, ENSG00000253695, ENSG00000267452, ENSG00000227179, AC093010.2, EDC3, JPH2, EFCAB7, POMT2, MPG, RXRB, ZFP36, SNORD17, MBTD1, CCDC14, FBXO46, AC092118.2, ENSG00000229007, AL137856.1,
PRKAR2A, KRI1, ARAP2, ATG14, C15orf40, ENSG00000258934, MOGAT2, RNA5SP209, SRPK3, TNFSF18, RN7SKP244, RELT, RBFOX3, TWF1, DNASE1L3, FKBP5, ENSG00000230482, TSR1, AC073257.1, SYS1-DBNDD2, ZNF174, FAM162A, PRR13, RNU4-2, TMEM86A,
TSG101, ENSG00000233225, ZNF136, DIXDC1, GIMAP2, IFFO2, ENSG00000219993, SLC12A1, MRPL54, AC009509.2, KBTBD11, RPL23, ZNF354B, SKI, SRR, TRAPPC11, AC136475.4, ENSG00000273062, ZNF689, COA4, RBM23, GPR141, RNU6-564P, RPL21P65, ARHGAP17,
FAS, ENSG00000224482, RTF2, ENSG00000241673, CCZ1P1, LOC124903956, ENSG00000244668, GLTPD2, AGO4, KIAA0319, IQANK1, LINC00540, TAF15, ENSG00000256262, TMEM182, AC068205.2, ENSG00000249686, NDUFAB1, RSPO3, HES5, LINC00330, AC135895.1, DNAJC18, TFPT, METAP1,
LZTS2, ADAMTS1, SCFD1, ENSG00000255188, AC117386.2, SEPTIN12, PCDH10-DT, RN7SL346P, NUDCD3, SAV1, AC080075.1, STEAP4, ADGRD1, IVL, LOC124904686, DHRS13, HARS2, MCM4, CENPT, ENSG00000239899, PXN, ENSG00000259265, U73169.1, RASSF8-AS1, TBC1D13,
ADRB2, RBBP4, KPNB1, ENSG00000225552, ROPN1L, GABPB2, ENSG00000232096, ROR1, ANKRD46, SFMBT2, ERICH6, ZNF8-ERVK3-1, COL18A1, NF1P6, CSPP1, MIR1227, CISH, MIAT, PABPN1, CZIB, ATP5MC2, CREB3L2, ALDH1A3, AC064805.1, TIMM8A,
AGPAT1, FRG1, SLC29A2, STARD7, ZNF3, PHKG1, MVB12A, PANO1, CLMN, DFFA, TMEM232, NEK7, UPRT, LOC105373757, ZER1, EP400, EMC4, OXSR1, SYF2P1, PCDH12, CEP152, FAM111B, LIPT2, ENTPD1-AS1, PSCA,
ENSG00000228481, ENSG00000245552, DPH1, RNH1, ENSG00000243491, UBN2, LIN28B-AS1, ERAP2, CMTR2, IGHVIII-13-1, LOC107984010, ENSG00000267047, ILK, ENSG00000280904, ENSG00000271180, ENSG00000255899, SEM1, ARAP2-AS1, VIRMA, RNU6-806P, ENSG00000249240, AL009181.1, EPB41L5, ENSG00000275613, ENSG00000258446,
PTK7, CPB1, DYM, FN3KRP, RPS18, OGFRL1, CNIH1, SORBS2, AC239800.2, SIDT2, ENSG00000250956, AC093732.2, ENSG00000166272, SAMD13, EGLN1, RNU6-1336P, PCOTH, ELFN1-AS1, AC009403.2, PLXDC1, ZNF764, ARHGAP44, MIR1976, ATP1B3, POLR1E,
TAF11, ENSG00000235312, SLC35B1, TASP1, DDR1, ENSG00000259562, ID2, PAFAH2, TMBIM6, MGAT4A, MST1, IFT52, PRNP, RHOH, ENSG00000255507, PREX2, HHIPL2, HSPA14, HHAT, ARL6IP5, RUSF1-DT, PLCXD2, ENSG00000226133, RNU6-951P, DNASE2B,
NLRC5, HMCN1, TSHZ1, SH3RF2, ZAR1L, AC131971.1, MARCHF8, LRRN4, SS18, TMEM245, PDHA1P1, WDR41, DYRK3, SHTN1, RLIG1, ENSG00000267321, MT-TP, POU1F1, ENSG00000188185, CALU, FMN1, RGS9, PCYT2, RNF183, MAP3K20,
HCG27, NBEA, MTHFD2, ENSG00000228275, ENSG00000255379, SPICE1, METAP2, ENSG00000204399, ACAA1, MRPL35P2, CIB4, SPIN3, MIR3199-1, NRAD1, ENSG00000217094, SIX1, UBL3, ARF5, MAPK14, TCF12, TRPM1, ATF4, BEST3, NME5, NTRK2,
SNW1, DGKZ, GIPC1, PFDN5, C5orf24, AC068987.1, ITGA2-AS1, PFKFB4, RPL5P6, WLS, SREBF1, SAXO4, FAM89B, ENSG00000280129, AL354861.3, PRPS1, LOC124900430, SRP14, AL645608.7, ATAD2B, C12orf75, ACVR2B, DNAH6, ADA, SRA1,
KRT8P22, ATP8B2, AL391869.1, ENSG00000251504, MTA3, DPM2, SPHK1, ENSG00000263369, HUS1, ZBTB4, ACAN, ESRG, LIPT2-AS1, NRXN1, CDC20B, AC009097.4, TMTC3, NLRP3, CDK5RAP2, LOC644169, SEC11A, KCNK15, CBLN2, MIR3666, PAQR5-DT,
IK, SNORA73B, COA1, RNU4ATAC11P, LOC101928008, AL161756.1, ENSG00000214439, PHC2, AL121809.2, PPP1R7, NOP56, ARL5A, SLC4A8, AL158071.5, AMOTL2, RN7SL153P, HMGN1P13, AC018761.3, ARL4D, MC5R, TSC22D1, LRRC1, MGLL, GTF3C6, ITGB8,
STOML2, AC008522.1, BCL3, NEK8, FXYD6-AS1, ECI1, ENSG00000233492, RELB, BRI3BP, HGSNAT, CD83, CHCHD2, GTF2IP22, PCCA, ENSG00000238178, NUS1, ENSG00000234690, ITPKA, ENSG00000250914, MRPL34, TPST1, IST1, FTO, MT-ND5, ENSG00000232073,
KRT83, ENSG00000253257, AGAP1, ENSG00000133961, RPL34P29, CARD14, MYO1A, HLA-DQB1, POPDC2, AREL1, AC015819.2, ODAD1, LRRC14, ZFHX2, BEGAIN, NCBP3, AC022098.2, VN1R13P, DNTTIP2, FGFRL1, HNRNPA2B1, LINC02889, PTH2R, CHRNA5, ENSG00000228098,
MS4A12, KLHDC3, ENSG00000177770, AC092325.1, ATP5F1B, GDAP2, PPP4R1, ANKRD28, TMEM255B, SCYL1, KPNA2, SH2D4B, ABCC12, FUT8, AGO2, MCUB, LINC03007, AC018690.1, IGFALS, RETREG2, SVIL-AS1, CNGA1, ENSG00000278040, HPN, ENSG00000266155,
UBIAD1, PSMB7, RNA5SP145, RASGEF1A, GUF1, AP000942.2, TNIP2, ZNF440, ENSG00000255104, POC1B-GALNT4, KIF5C, FDX2, AC013726.1, ZNF235, ALDH3B2, ENSG00000184220, HAT1, ADAM7-AS2, RPL7A, C13orf46, KLHL41, RBM41, CHRNB4, EFNA5, S100A3,
MAP3K19, CARS1, ENSG00000282988, CDKAL1, NCAM2, DECR1, FAM13A, AC010280.1, CDKN1B, IREB2, PLEKHH1, NRARP, ENSG00000244301, SNORA63, LOC100505985, CDC26, SLC38A2-AS1, AL138955.1, RNF2, EIF4H, EDEM2, LIMK1, ZFYVE28, MGARP, FRMPD2,
SLC39A14, PLBD1, ENSG00000257078, GPN2, SDC3, JPT1, RNU6-155P, ENSG00000228015, ZNF428, AC004069.1, FOXB2, AC010320.1, JRK, ZNF254, MEGF8, TMTC2, ENSG00000279581, C3orf52, ALB, AC079766.1, AHNAK, MYO15B, LOC105370103, ENSG00000258728, TRD-AS1,
DAD1, ENSG00000247570, EDEM1, TM9SF3, PTRHD1, JKAMP, ENSG00000253552, ENSG00000226900, SMAD1-AS2, ENSG00000187534, ESYT3, LOC124904642, CCDC92B, EVA1B, CASC8, TTLL4, DDC-AS1, CLEC7A, ANGPT1, RHBDL2, PPP1CA, MIR6768, CARMIL3, BOC, ZBTB42,
TRMT5, CUL5, CXCL13, VPS39, RBM34, METTL26, RAB8B, RPL23AP5, TRIM39-RPP21, ATP8A2P2, ENSG00000251284, LOC124905067, DHH, CNIH3-AS2, SNRK, ENSG00000279332, AC243960.3, MICU1, PDE1B, LIMCH1, CDC42BPA, NDUFB4, CENPK, COX7C, MBTPS1,
ENSG00000230866, MTERF1, WNT5A, CHAC2, DIAPH1-AS1, KLHL35, AC015726.1, ENSG00000178882, AL049775.3, PTMA, NR1H2, TMEM65, ENSG00000276675, MTF1, CPLX1, SSH1, TMEM106C, AF096876.1, AC008641.1, ABHD4, AC106037.3, CDH13-AS2, AL121904.1, PLA2G4A, TMEM229B,
UBE2V1P4, GLIS1, ENSG00000249849, ABCA1, SLC25A36, AC008659.1, CBLL1, RXFP3, MCM10, KIF21A, MIR3173, BTN3A1, FAM184A, FAM13C, LARS1, AIRIM, MTND4P25, GATA2, KLHL24, GOLGB1, PDZRN3, PLEKHJ1, ELAPOR1, LIPC, SLC9D1,
ENSG00000255288, PPP3CA, PHLPP2, AC090912.1, GTF2A1, NCK2, ENSG00000224689, HRH1, GCLM, ATXN7, PTGR1, MYBL1, RWDD1, ENSG00000213003, SLC35F5, TUFM, CYTH2, RAB29, ERCC3, TASOR2, ENSG00000231102, EXOC3, PDZD8, WNT9B, AC010980.1,
DNAJB14, ADIPOQ, EGF, AC118755.1, TLE3, IGHV7-56, RN7SL37P, MCF2L2, METTL17, AC025280.1, HEG1, NPR1, ECHDC2, HSD17B4, ACTMAP, SNX19, SPATA41, ITSN2, LMO3, SPAST, OR51A8P, GFPT1, MORN1, AK6, ENSG00000279946,
CFAP91, ENSG00000227607, POLD4, ENSG00000283445, EHD4, LYPLA1, TIRAP-AS1, FGD4, LINC02870, AC011731.1, AP4S1, C8orf82, RAB18, ENSG00000259602, MAMDC2, ENSG00000279504, LOC101927793, PGR, TM4SF1-AS1, CTSC, SUPT16H, FOXP1, TGM2, TCOF1, LGALS3,
SRSF10, ENSG00000213025, SLC30A3, ENSG00000154874, ZSCAN26, ENSG00000197536, PRKAA1, RPLP1, TRMT9B, EIF4E3, ASAP3, COQ2, PRNT, ENSG00000252190, LOC100652967, NAXD-AS1, ZDHHC3, AC104640.1, ZNF217, SDHAP2, LOC105274304, SNF8, H3P30, CCND1, SLC25A53,
AC011466.1, FHOD1, BHLHE40-AS1, CCM2, AP2A1, COMMD3, AHCYL1, CROCCP2, ENSG00000213126, MIR1282, RPL14, CACNB2, MIR2909, AC116667.1, GALNT18-AS1, AC010761.1, KCNJ1, AL731563.2, ZFAND1, TMEM238, ETS1, MIR3926-1, ENSG00000275673, KLF14, HTRA1,
VHL, TNFRSF19, INPP5F, AIFM1P1, MIR1915, KLKB1, RBM6, RPS6KL1, CXXC1, ATP2A1, PAFAH1B1, FAM241B, AC026688.2, ELOVL6, STIMATE-MUSTN1, RGL2, NDUFS8, SNRPN, CXCL12, INTS8, PIH1D2, TNK2, TEDC2, CXCL2, CLDN4,
MAML3, CHPT1, PGGT1B, LINC02387, CLTCL1, BEND6, AL158211.3, H1-5, TFG, CDK20, ARHGAP6, CREBRF, MPC1, CFAP144, PRDX3, LINC02522, ELAC2, N4BP1, C19orf53, AL020996.1, ENSG00000228918, ENSG00000232352, SMURF1, FMO9P, ELAVL1,
MAT2B, ZNRF1, MOB1B, NUF2, NFXL1, AEBP2, RAB35, LMNB1, INTS13, LDHB, SMIM12, CPT1C, RNU7-65P, PEX14, ICE2, AL133230.1, GARS1, ZNHIT3, KANSL1L, AL138899.1, PLB1, ELF3, CANT1, ENSG00000276397, PYGL,
DPF1, LINC02473, HIF1A, AC092130.1, TSFM, DYNLT4, ENY2, DPY19L3, INTS6-AS1, LINC03107, TRAV2, ENSG00000278948, RPS24P6, EMC8, PRICKLE2-AS3, NHSL3, GALNT16, C3orf62, FSHB, RN7SL369P, IKZF3, ANXA13, ENSG00000237540, EPC1, RNF4,
RN7SKP38, RNU5A-8P, UBXN11, RBKS, SCRG1, RAN, RNA5SP212, CCNT2, LINC00886, ENSG00000267395, ITPR3, AL136172.1, SLC25A25, CACNA1A, RNF180, RPLP0P12, ACD, NUTF2, ENSG00000280003, USP31, CIART, HACL2, METTL2B, ENSG00000267022, GUSB,
ENSG00000279035, IGLV6-57, ELL3, CLIP4, SCO2, XRCC5, ENSG00000274269, PTHLH, PTPRS, LINC01619, NAT14, ISG20, AC051619.6, LIX1L, CD3D, ENSG00000243568, ARMCX5-GPRASP2, ENSG00000230098, ENSG00000279629, UGT2B11, GCNT3, RAI1, AC005606.2, ENSG00000265698, AC092279.1,
DIPK1A, NSMF, HOXA10, H3C12, TSPAN8, RNA5SP321, UMODL1, CNR1, KRT8, AC008808.1, LINC02432, ENSG00000257545, SEPTIN4-AS1, ENSG00000248515, SCARNA6, STBD1, ENSG00000273654, SNAPC2, SERF2, TUBB8, TMEM131, CPT2, ENSG00000214759, SNRNP200, INO80E,
NLRP1, NOTCH2P1, SLC25A45, TUBA3FP, NPAS1, PRSS51, RNF24, ZNF594, MIR1915HG, ABHD8, RPL12, AC006994.2, VASN, ENSG00000278287, HSPA9, LINC02909, AC104532.2, AC093157.2, LRMDA, ENSG00000202093, SMAP1, KLF13, PRKCI, HLA-A, MIR3664,
AC010307.3, RNU6ATAC42P, TRBV20OR9-2, HLA-DPA1, PPIL1, LIN37, NPNT, AL357140.2, TMEM39B, LMCD1, NPM1, TMX4, TIMM10, MIR7153, DENND2C, ENSG00000226243, FLG2, PDCD6, RPL35P3, GATAD1, SESN1, AC022784.3, WDR36, AC108515.1, NHSL1,
SH3TC2, C19orf44, CD300LG, OPTN, TTC39A-AS1, PPIAP46, TAB1, POF1B, CT75, GUCY1A1, MSI2, PCDH17, MCPH1-DT, SPATA20, ENSG00000262294, ENSG00000214584, RASAL2, CRLF3, TSNARE1, KIF2A, GGT6, RC3H1, C22orf39, ZNF304, ASB13,
HGS, ACSM1, RAD51D, ENSG00000255508, NUP214, NDUFV2-AS1, ZNF124, INTS3, SEC24A, STIM1, ENSG00000279061, RNF223, DNAJB2, GCNT1, RAG1, UBXN4, SYT11, NUDT1, VLDLR-AS1, HISLA, MTIF3, ENSG00000280320, AL356740.3, TOR2A, VAMP4,
XIAPP1, IFITM1, APEH, DOHH, PTP4A1, GS1-24F4.2, AC018695.4, ATXN2, ENSG00000270619, ATXN7L3, RTL5, ENSG00000267699, CFAP65, RN7SL104P, CUL7, MUC13, TRIM35, TRBV13, NANOS3, SRP14P2, RHBG, NOL9, GBP6, TTC7B-AS1, COPS8,
HM13-IT1, AC243829.1, RERE, ZNF7, MARK3, AL158847.1, ELP1, FBXO7, RSPO2, UGT2A3, NUB1, APRT, UBE2E1, ENSG00000251325, UBXN2B, PDGFB, CSF3R, ENSG00000254112, AL121987.1, SLC26A7, CACUL1, RTRAF, MIPEPP3, USP3, ENSG00000224897,
AC138512.1, LINC02454, P2RY6, CCND3, POLR1B, CCDC38, LOC124900235, ATG16L2, DYNC1LI2, IGFBP3, NLRX1, METAP1D, CEP85, EIF3J, LINC01376, RFX2, SUPT20H, PPFIA1, IGF2, UBXN1, CHCHD6, MIR6738, NOL11, KDSR, ENSG00000275017,
SHC3, ENSG00000248846, SLX4, OSTM1, LRRFIP2, RN7SL473P, TUFT1, ENO1, WRAP53, SH3BP5L, FGFR1, ZNF407-AS1, LINC02200, SLC6A12, ENSG00000280247, AP5S1, RNU7-116P, PLAC1, MOSPD3, PICALM, ENSG00000279123, POLR2F-AS1, STRADB, CHD8, U2SURP,
ENSG00000255725, GATAD2B, ATP6V1F, KDM4A, KLF7, SUFU, ENSG00000258566, FSTL1, KIF14, SNORD22, FZD6, STAG2, FADS3, PHF3, LOC100996660, TP53, LINC01399, AC087623.1, TRIM45, RASSF8, CFAP97, AC130371.2, FLJ30679, ENSG00000231739, EIF2AK4,
ACTA2-AS1, ZC3H3, RAB6A, ENSG00000255051, CRNKL1, ALX4, HINFP, GPR156, RBL2, SHROOM1, LAMB3, CALCOCO1, FEZ2, NELL2, AC084018.1, PACC1, ERMP1, MTO1, TSPAN1, SGK1, SPAG17, AC090912.3, AL031772.1, POP5, SPRTN,
KDM1A, AP005436.2, NYNRIN, EFHC1, TGOLN2, SLC30A5, LINC00901, BOD1, SEMA3G, ETFBKMT, RAB3IP-DT, PNN-AS1, GSN, TMEM50B, AP000347.2, AF111167.1, AL078645.1, MME, AC108449.2, PBK, GPR179, CWC22, TBC1D8, LINC01978, SP140L,
AL135902.2, ANKRD62, LINC02901, LINC00896, ZNF513, CBX2, DEPTOR, ENSG00000274845, KIF13B, C9orf72, NR2C1, XKR9, MED1, NNAT, AL049794.2, ZNF783, DNAH12, AC105046.1, AC005180.1, SLC25A33, SLPI, AL021707.3, PPP2R2D, TAB2, PRELID3BP5,
SNHG29, ENSG00000279198, HRCT1, TMEM229A, SMIM22, LDLRAD4-AS1, AC074286.1, CBLB, AC012615.1, IKZF4, CADM2, TOX-DT, MED12L, AP000907.2, ENSG00000271418, PPA1, PPP2R5D, ATP13A1, FTCDNL1, NAV1, ENSG00000271100, ABHD17C, PDXP, LRIT3, ENSG00000246250,
SLC25A10, GNE, ENSG00000258469, ENSG00000279520, MRPS5, CCDC9B, MARCKSL1, KRCC1, ITGA9-AS1, CRYGEP, ALAD, RUVBL1, IGFBP5, STOML1, AC096745.2, CHDH, CAMK1G, CRBN, SNORD35A, AP000936.1, AC091564.6, RPLP2, GFER, NEK11, FBXO5,
SLC25A1, CCDC71, MRPL58, CLN8-AS1, RBPJL, TRAPPC13, ENSG00000233021, GYG1, RBM20, TMPRSS3, GET3, AC136188.1, MED24, TTYH3, RAVER2, GORASP1, EFCAB5, SNORA19, THRA, TRAJ60, RC3H2, ELMO3, IGSF9B, ZNF704, IL17RA,
MIR5188, CHTOP, AC108751.4, PLEKHG3, JMJD8, ENSG00000250222, PEX39, CENPL, SHQ1, ENSG00000279660, LOC124900352, ZSCAN31, PLEKHA1, XXYLT1, MIR95, CDYL, METTL14, ZDHHC21, ARID5B, CDK19, BCL7C, FAM47E, AC010401.1, ADD1, AQP11,
ANXA9, MRPS2, NDUFAF2, OPN5, GTF2F2P2, SLC35B3, AOC1, BRWD1, LGALSL, BTN2A1, PRSS16, AC118754.2, TFPI, WHR1, PTGFR, PSME1, ANKRD13C, SMCO4, LRIG2, CCDC117, PDE2A-AS1, ENSG00000256176, PAPOLG, AF131215.7, TMEM79,
PSMA3, GPATCH8, EHMT1, BTNL9, CGREF1, AP000424.2, ENSG00000231150, CPNE9, LOC124903629, SEMA3D, CA2, WASHC4, ENSG00000249947, SIM2, ACVR1B, POLR3F, ELOA, TAOK3, CYSTM1, LINC01503, CRYZL1, IRF1, GREB1, PRR5L, KANK2,
DIPK2A, UQCRC2, CYP4A11, RDM1, LOC102723838, SIX4, CORO1B, CEP162, KRTAP9-6, PWP1, PSMC5, COX4I1, LINC02348, ZBTB20, RN7SKP114, ENSG00000176124, TNKS, CWF19L2, ABCA3, ENSG00000260173, FAM32A, FASN, PLA2G7, AL021026.1, RPL21P93,
TOMM20, CPLANE1, PLEKHG2, DCUN1D5, KAT6A, RNF182, HSPA4L, AP006621.1, RPF1, ZNF667-AS1, RECQL5, NAPB, MTF2, LCOR, AC079070.1, SYP, MYLK, CLASRP, LOC124901582, EZH1, RPL7, DUSP7, CD151, FSTL4, HOXC6,
SMC3, IFT81, HEMK2, NUCKS1, IRF5, OR10Q1, ENSG00000265690, STIMATE, SNAP47, TASOR, RFX1, ENSG00000244167, ATOSA, ENSG00000279152, RAPH1, GOLPH3, LDLRAD3, VPS54, HINT1, LOC101927495, ARL4A, ATP6V0E2, RPS15, FCHSD1, EXOSC9,
SLC10A5P1, IL17RC, ENSG00000272692, ZDHHC8BP, FAM87B, AC069234.2, VPS13D, ZMYND11, SCARNA2, ABHD10, SLC29A1, NUP153, ZNF219, ENSG00000259477, ERO1B, LINC01690, AC015936.2, ANXA2, ACAT1, ENSG00000233672, EHBP1L1, NDRG4, MAP3K13, AL357673.2, MIR4458HG,
SGCG, VXN, AC012485.2, ENSG00000214869, AC092953.2, MIR365A, BCKDK, CD44, ENSG00000279243, ENSG00000262691, TCIM, MICAL1, REPS1, AC022166.2, SLC14A2, TOP3A, SLC25A12, ABLIM1, AC078851.1, CASP6, MIR7973-1, ZNF398, EIF1AXP2, ENSG00000250343, MYLK3,
SAMD10, ENSG00000229345, ENSG00000227702, ZFPL1, NTMT1, LOC124900375, AC068768.1, AL355974.1, CCDC163, LAMC3, ENSG00000272081, RPL10P15, CSGALNACT1, ENSG00000226790, SCAND3-AS1, ZNF252P-AS1, SCAF11, AC006213.2, AC097372.1, BAX, ENSG00000246334, FER, MNAT1, SENP1, TOP1MT,
ATP6V1B2, TPD52L1, RNU7-71P, DDX10, TUBA4A, KIFC3, ZBTB20-AS4, CNPY4, CFL1, ENSG00000251374, RN7SL784P, GTF3C5, GAA, MTHFSD, LINC03033, SHE, DNPH1, MTMR12, ENSG00000224412, AC021506.1, PDLIM1, SPINT2, CYREN, BCL2L15, GBP2,
TC2N, PAQR7, PUM2, CD55, MLANA, PRMT2IP, MPIG6B, DBNL, PPIP5K2, PTOV1-AS1, CCT7, GNG5, AL136115.1, RNF225, IL20, CXorf38, RNF123, GHITM, IL33, ARF3, ZNF195, MIR567, TRDMT1, CSNK1E, ST18,
AL512408.1, SFT2D1, NINJ1, RNF135, SCGB2A1, RBX1, ENSG00000280303, ID3, VMAC, MIR8066, ATG10, CCNP, TSPAN9, ANP32E, AP000941.1, AL139240.1, FADS1, KRTAP5-14P, RAB28, Z99716.1, AC012038.1, CEBPZOS, PXMP2, OLFM2, ZFR,
KLHL10, ENSG00000250600, MAP4K3-DT, ATP11B, XKR6, ZNF644, LINC01985, USE1, FNIP2, ENSG00000223908, OTOR, PXDNL, ENSG00000262560, TCFL5, RNU6-1266P, FRG1BP, DNAAF4-CCPG1, PLXNB3, UNC119B, CPS1, SPOCK2, MCM6, GPR85, TRIR, BFSP1,
PPM1E, ZFAND3, LINC00881, CHMP1B, EIF4G2, ENSG00000256843, SLC25A24, ENSG00000280028, DOCK10, NES, SLC38A9, TCTN2, PPIE, CBR3-AS1, LAD1, SEC22C, C1orf52, HS3ST3B1, CCDC136, ENSG00000230185, TMEM116, AC016027.1, GFOD1, RNA5SP90, AC092590.1,
AC074344.2, ZSWIM5, RN7SL574P, KLRK1, ENSG00000272579, PINLYP, CRYBG3, MIR4450, GCNT2, CYB561A3, LOC124900217, ZNF335, ERGIC1, AC020661.4, DHPS, PCGEM1, C17orf114, AC114271.1, PIEZO1, LPIN3, ABHD5, COX6A1P7, PTPN3, RNU6ATAC16P, H4C16,
AL359706.1, ENSG00000272438, ENSG00000241932, ENSG00000238041, PTER, LINC01730, ANAPC2, AC040914.1, MIR103B2, LOC101927269, LINC02594, RFPL2, LUC7L3, PRKCG, PAQR9-AS1, TXNRD2, L2HGDH, ANK1, RNU7-35P, KCNJ10, AP000757.2, TCEAL4, THAP8, ENSG00000278990, EVI5,
PSMG3-AS1, ALG1L1P, CAMSAP3, PARP12, KCND2, BAHCC1, LINC02716, AC024060.1, MECP2, AF129075.2, RNASET2, SNX7, PACRG-AS1, ZNHIT2, C11orf52, HACD1, LOC101929488, AC090572.3, ARNT, SPAG5, CPT1A, ENSG00000229486, PLEKHN1, BST1, ENSG00000231196,
RASD1, PPM1J, SSH2, LINC02371, VTI1B, YIPF4, AC108727.2, FRMD4B, DENND4B, CRELD2, ZCCHC4, ENSG00000226702, LACC1, GADD45A, INTS2, SACK1H, CAPS2, MGST1, ENSG00000267059, RFX5, LINC02653, COX19, TRIM28, MYC, PIP4P2,
GAS5, ARSA, ZNF445, OSBPL5, POGLUT1, ENSG00000280311, ECHS1, RN7SL55P, DPYSL2, RNASEH2B, NEDD9, PDK3, NKX3-2, CDC5L, ENSG00000213036, MCM8, ENSG00000272916, MCTP1, SDCBP2, SPATS2, NOVA1, ENSG00000253133, ARMH4, RPSAP64, UTS2B,
ITLN2, TMPRSS4, ENSG00000180389, LINC03042, ENSG00000178836, ZNF358, AC005324.5, MFHAS1, AC116312.1, MIR375, LOC124904154, ZNF396, TUSC3, ENSG00000164393, CCDC126, HINT3, PGM3, IFIT2, RN7SL376P, CALB2, MIR1207, CFAP52, PHC1, LTBP4, GLI3,
SCN1A, AL445248.1, ENSG00000169093, EML1, LOC124900775, OLR1, MPI, AC004477.3, AL031767.1, PGRMC2, LINC00452, AL359258.2, ZNF787, CP, TTC38, TIGD7, MFSD6, FAM3A, MMP11, CEP164, PIWIL2, AL162311.3, ENSG00000273432, ZNF652-AS1, PIK3R4,
TUBB8P6, HERPUD1, DDX19A, DERL1, MRPS14, RAB3B, POU5F1, STK33, CEP72, PFKP, NCOA6, AK1, ME3, ENSG00000272145, NRL, PHOSPHO1, ENSG00000267322, TMEM63B, ARMCX5, RUSC1, ASCL5, UBLCP1, LACTB, SLC6A12-AS1, PPP3CB-AS1,
RNU6-999P, SDHAF4, RNU4ATAC16P, NAT1, RPL34P26, HPS1, PLEKHA7, ENSG00000279977, RPPH1, NDUFC2-KCTD14, U47924.1, MIR2117HG, H3P33, MAN2A2, TLK2, HMGN2, AC129915.3, MTFR1L, LMO1, C12orf74, MIF4GD, AC009090.1, NTSR1, AC027307.1, ERI1,
ATP13A3, RETREG1-AS1, AC137630.3, HPS3, ENSG00000229766, AL358472.3, AL589935.1, HECTD1, PYGO2, RAB11B-AS1, ENSG00000223503, ENSG00000257906, ENSG00000223745, ENSG00000249069, SQSTM1, SCN8A, CMTM3, MARVELD2, SPTLC3, AC008438.2, C2CD4D, PNKP, TUBB, RNF6, AP000911.1,
TRAV6, LINC01634, FAM241A, FRYL, TSC1, ATP6AP1, RNU5F-4P, H3C5P, ATG7, ENSG00000223396, MACC1, NKIRAS2, DDIT3, AP5B1, DKKL1, ENSG00000258864, CD2AP, ZNF34, MAPK15, MRPS26, ENSG00000272894, RAD51, TSPEAR, GAD1, TNC,
IGLV1-44, HIVEP3, LUC7L, TEX14, SLIRP, AL590133.1, DENND4C, IFI35, ENSG00000274197, SH2D4A, WDR47, DHX8, ENSG00000232885, ERI3, DYRK1B, ASS1, TBC1D15, RN7SKP288, MAP4K5, COL17A1, C1S, SRPK1, CAMK1, MIR3972, ZNF525,
AC079907.1, PITPNM1, IQGAP3, BBS1, LOC100533629, BTG3-AS1, CERS6, IPO9-AS1, CLDN8, CUL4A, AC092119.2, GPR176, DHRS7C, ACADM, KCNN2, AC087518.1, LINC02800, CLSTN1, SETD5, GPBP1, ENSG00000262492, MAP7D1, CASQ1, ENSG00000225329, ENSG00000279650,
RNA5SP395, TMEM167A, LRBA-AS1, AL592431.2, RNU7-55P, ENSG00000279427, SERPINB8, ENSG00000177173, HAS2, TBCD, BTBD18, SRC, ENSG00000230438, CD58, ADAM11, RBBP9, LOC441239, FBXO27, HLA-F-AS1, AP001062.2, OR2F2, RPL36AP38, NACA, EED, LIPH,
ENSG00000226912, IP6K2, ENSG00000146147, FLNB-AS1, PRDM10, GLTP, TPGS2, PEF1, C4orf54, PEG3, NUP93-DT, RPLP0P10, SLC24A1, PCBD1, NCKAP1, ATMIN, DIP2B, HBEGF, SYMPK, MAP3K7CL, HSPA5, NFATC3, MRTFA, MTCH2, ENSG00000228976,
TENT2, ST3GAL5, PALLD, TJP2, AC009088.3, TMEM9B, TOM1, NONO, ENSG00000264300, ESR2, ENSG00000250770, ZNHIT6, AC104350.1, NSUN6, IPO7, SMNDC1, DLG4, CITED4, FOXD3, MGAT4EP, ENSG00000226652, NTRK1, AL357078.1, IER5, CHRNA4,
MT-TT, MDM4, BACH2, DPY19L2P3, IFT38, ENSG00000249755, CKS1B, LOC124901990, ENO4, RNA5SP158, SYNGAP1, RHOBTB3, CDH3-AS1, NUP155, MIR181C, PSMB5, IFT27, COLGALT2, AP006748.1, COX6CP7, MTSS2, LINC01275, RWDD4, ZNF414, RNA5SP492,
SEPHS1, ATL2, LOC100420320, UGT2B15, RTCA, ABCC5, ENSG00000256196, KIDINS220, TENT4A, FBRSL1, TMEM144, SNHG5, AC124067.4, DLG5, RN7SL657P, SEL1L, ENSG00000163156, RN7SKP193, FBXO10, INTS14, NANS, ADAMTS7, ZKSCAN2, TMC1, F7,
ENSG00000250339, PIR, MIR7851, YWHAQ, LDHA, TMEM168, NEK6, TNS2, EFHC2, CAST, LMOD3, BRD4, MIR6068, FILIP1, SNORD14C, BTBD9, ENSG00000239828, CRHR1, FAM193A, RNPEPL1, MYOZ1, NR2F2, RNVU1-22, COL6A1, COX7A2,
ACBD4, CENPA, IL34, AL024474.2, ENSG00000280163, AL035409.1, KDM7A, ENSG00000241103, TRAJ22, OLMALINC, LEFTY2, AP003064.2, SETD6, HSPD1, DRAM1, LOC124900520, SHC2, FAM171A1, SUMO2P19, WDR11, TSSC2, APOO, LINC02863, ASPHD1, CNPY3,
PTPRR, WDR35, CFAP107, TRPC6P1, ZNF665, MISO1, PRKAB1, BTD, AC015726.2, PRAME, TTPAL, SLC30A10, ORAI1, KDR, ENSG00000279160, RPL18AP15, RNF39, RNU7-26P, SLC2A4RG, ABCA12, UBE3B, MOK, GPANK1, CSNK2A1, ERCC4,
AC018607.1, AP001267.1, ENSG00000265401, ENSG00000228007, KLK4, RAB6C, NCK1, PPP1R2, TRAJ44, ENSG00000279976, AC105429.1, ITPKB, CCDC68, RBM17, FICD, CYFIP2, ZNF646, FRG1HP, DUT-AS1, BANK1, HMGB1, MYD88, FCHO1, LINC02453, PTPN12,
SLCO1A2, RPL3, TMEM131L, NTNG1, RANBP3L, MUS81, MAGED2, SAMD12, LINC01104, SLC2A4, GASK1B, TMEM38B, TRAPPC14, LINC00474, ZNF563, RNU6-1322P, FYTTD1, DDX5, LINC02737, SPATA46, TM4SF1, BICRAL, IGHV3-29, ITGA2, ZNF624,
SNRPGP16, PRRG1, ENSG00000158747, CYP3A43, SPSB3, ENSG00000280385, ENSG00000206090, MYBBP1A, HIRA, AP1B1, SLC22A10, OSGEPL1, ENSG00000233713, UNC13B, DNAJB12, WDR73, RINL, HSH2D, MRM2, GPR20, WIPF2, LOC105371240, RN7SL849P, PPP6R3, TINF2,
MT1F, LRRC77P, MRPL11, RN7SL284P, SNCB, SLC9B2, ENSG00000279752, MCM9, UGT2B7, CDK7, LOC107985532, LIPA, OSBP, AC103925.1, TMSB10, TAMALIN, TMEM126A, SMIM28, AL033384.1, AC020891.1, DIAPH3, YIF1A, MOSPD1, S100A4, ENSG00000235286,
AL122023.1, MAN2C1, POFUT3, KCNMA1-AS1, OR7M1P, LINC00853, EPB41L4B, ENSG00000235848, RPL35AP30, METTL3, MAGT1, RNF40, ENSG00000269533, RN7SL444P, MTPN, DLX1, AL157373.2, RNU1-8P, LINC02971, EIF2AK1, KRT18P59, BCAP29, STK10, SEC13, TFEB,
RN7SL41P, ADGRG7, AVPI1, DNAJC25-GNG10, NCKAP5, ENSG00000254554, MYBPC1, RPS8, DPY19L1, RPL32P32, CD81, SKIC8, DPEP1, VPS37A, PKNOX2, RNVU1-2A, C1orf105, NORAD, SMARCE1P1, UBA6, NRXN3, TGFBR1, TAFAZZIN, NRN1L, ENSG00000251675,
DMAC1, ENSG00000263709, PLAA, CLPB, TLL2, GNL2, AC093496.1, ENSG00000254590, DVL2, NAV2, LOC101929566, PELO, KLHDC2, KIRREL3, CREBZF, LGALS12, ENSG00000254363, ISCA1, PTP4A2, XRCC4, LINC01625, APH1B, CREB3, ENSG00000204429, RILPL2,
ATOSBP1, AC025754.1, RNVU1-2, COG8, LOC124900433, EHD3, PHGDH, LINC02118, LOC107986375, AC012313.9, KNG1, MAP3K5, PIK3CA, AC004233.2, ENSG00000258184, FAM107B, ADISSP, CTBP2, MIRLET7C, MAPK4, ENSG00000255115, ACTR5, LINC02293, PTPA, CACNA1D,
KIRREL3-AS3, ENSG00000273066, MIR300, ENSG00000266013, ENSG00000283234, NFE2L2, CDK5RAP3, YARS2, ENSG00000283299, ENSG00000270255, PXK, C14orf93, C16orf86, TANAR, RNU6-324P, MAP4, ARHGAP8, ENSG00000235911, PLA1A, NAPEPLD, TRAJ45, KCNT2, TRAV5, RAB4B, ZBTB14,
CORO2B, ZNF287, TMEM72, DNM1L, TBKBP1, AC022148.2, LOC101927377, ENSG00000244682, PDHX, ENSG00000182625, KCNQ2, GIRGL, RPL5, CRTC3, CCT6A, CAV2, LOC124904362, TRAF3, AP003393.1, RNA5SP276, SCAMP2, ENSG00000253919, GET4, DDN, MED21,
ATP5MC3, PHF14, LRATD1, CYB561D2, ENSG00000260233, UBE2Z, ENSG00000272865, LCE2A, CXCR6, ENSG00000280778, ACTN1, DNAJA4, ENSG00000228506, ID1, SIRAL1, RPP40, CHPF2, CTSV, ENSG00000272172, CD5L, ENSG00000255059, MIR6815, MYO6, HDDC3, KIF1B,
RNF8, AC073323.1, SLC35F3, LOC390332, URGCP, H2AC7, GLE1, ENSG00000213297, CEP126, GGT1, AC016252.1, SBF2, ENSG00000213904, PRICKLE2, FOLH1, ENSG00000258304, RNU4-24P, SCAPER, GTPBP2, AC104521.1, MAP3K21, ST7-AS2, FAM219A, KBTBD11-OT1, LMAN2L,
ENSG00000280054, GCSAM, HDAC6, ENSG00000259322, CMKLR2, CFAP77, TOE1, ATAT1, TEX22, CEP83, ENSG00000225642, TRAP1, RGS10, MIR345, BDKRB1, ESD, CUEDC1, ARHGAP29, RBAK-RBAKDN, ENSG00000279271, SLC1A1, PTPN13, LOC100419318, STIM2, ENSG00000229999,
Z99758.1, TXLNA, ENSG00000184068, PGAP2, STX16, TOMM40L, ZNF777, RBL1, C1QBP, GPR161, OARD1, PEX11A, PML, AC002553.2, UBE2G1, FUCA1, RDH11, MCAM, NUCB2, F5, RRAGA, CKLF, LAMB1, RHOC, LINC01844,
TACC3, DDX17, EIF3E, BBS7, ENSG00000283224, PDE11A, DRC5, ENSG00000232909, MIR8074, SARAF, PIERCE1, MTMR11, RBM7, MGRN1, BRD8, KCNE4, PTPN9, CFAP45, GLB1L, AL391704.1, MCF2L, ENSG00000197099, TCF7L2, ENSG00000255669, AGFG1,
R3HDM2, C1orf122, ANAPC13, SP8, CCNJL, MBD5, MIR4527HG, ASCL4, SLC25A40, ENSG00000229550, MATCAP1, RNU5E-1, LASP1, NR1D2, MIR155HG, MAB21L3, AK5, KIAA0513, ADGRD2, AC004832.5, MIR3926-2, SERINC2, AC068790.7, HNRNPC, PTBP2,
ENSG00000250508, MIR4422HG, AF129408.1, TBX6, CETN3, CDCP2, NDST3, RHOF, CPQ, PPP2R5B, OCIAD1, DYNC2I1, NCALD, BCL9, BICDL2, CCDC34, TRNAU1AP, ENSG00000181227, MIR5702, RNU6-1005P, BTBD1, AC105180.1, TLCD2, TMEM70, VPS13B,
ENSG00000260057, POLI, ENSG00000279029, RPL21P12, MAD2L1BP, WDR44, CD63, CDC40, ITGB1, MAP3K10, DPF3, LRRC1-DT, SLC30A4, SCRIB, ENSG00000279460, TBC1D19, SERINC1, AARS1, USP54, PIGL, TRIM24, MAN1A2, SGSM2, UNC5C, CDR2L,
PHF7, ENSG00000234457, MRPL16, GFUS, NDUFAF8, SNHG15, STC1, DLX2, AC243773.2
